# gonad

Organism: Homo sapiens
Source: Harmonizome dataset GeneRIF Biological Term Annotations
Set type: biological term
Association: gene-biological term associations from literature-supported statements describing functions of genes
Measurement: association by literature curation

organ producing either sperm or ova (Experimental Factor Ontology, EFO_0005494)

Genes (12):
- AGO1 (argonaute RISC component 1)
- ARL2 (ARF like GTPase 2)
- CYP26B1 (cytochrome P450 family 26 subfamily B member 1)
- DMRT1 (doublesex and mab-3 related transcription factor 1)
- FGF9 (fibroblast growth factor 9)
- FOXL2 (forkhead box L2)
- FXYD5 (FXYD domain containing ion transport regulator 5)
- HSD3B1 (hydroxy-delta-5-steroid dehydrogenase, 3 beta- and steroid delta-isomerase 1)
- IL1A (interleukin 1 alpha)
- IL1B (interleukin 1 beta)
- NAT9 (N-acetyltransferase 9)
- SLC7A5 (solute carrier family 7 member 5)
